# endoplasmic reticulum mannose trimming

Organism: Bos taurus
Source: Gene Ontology annotations
Aspect: biological process
Evidence codes: IEA electronic annotation

Any protein alpha-1,2-demannosylation that takes place in the endoplasmic reticulum quality control compartment (ERQC).

Genes annotated directly (3):
- EDEM1 (ER degradation enhancing alpha-mannosidase like protein 1): involved in, IEA
- EDEM3 (ER degradation enhancing alpha-mannosidase like protein 3): involved in, IEA
- EDEM2 (ER degradation enhancing alpha-mannosidase like protein 2): involved in, IEA

Identifier: GO:1904380
Synonyms: ER mannose trimming; ER protein alpha-1,2-demannosylation; protein alpha-1,2-demannosylation in endoplasmic reticulum; protein alpha-1,2-demannosylation in endoplasmic reticulum quality control compartment; protein alpha-1,2-demannosylation in ER; protein alpha-1,2-demannosylation in ER quality control compartment
Parent terms: is a protein alpha-1,2-demannosylation
